Organism: Mus musculus
Source: TransmiR v3, literature

Repressed microRNAs (1):
- mmu-mir-33a: PMID 27199118

Transcription factor: Nfya (nuclear transcription factor-Y alpha)
